GO term: actin cap
Species: Macaca mulatta
Database: Gene Ontology annotations
Description: Polarized accumulation of cytoskeletal proteins (including F-actin) and regulatory proteins in a cell. An example of this is the actin cap found in Saccharomyces cerevisiae.
Identifier: GO:0030478
Parent terms: is a cellular anatomical structure; part of cortical actin cytoskeleton
Aspect: cellular component
Evidence codes: IEA electronic annotation

Genes annotated directly (3):
- GSN (gelsolin): located in, IEA
- WASL (WASP like actin nucleation promoting factor): located in, IEA
- ACTR2 (actin related protein 2): located in, IEA
